Organism: Homo sapiens
Source: ChEA3 tissue library, osteoblast
Content: genes co-expressed with the factor in samples of this tissue

Co-expressed genes (300):
BRD4, NUMBL, TCF7L2, AHDC1, ERBB2, DVL3, SEMA4G, CREBBP, R3HDM2, ZBED3, ZFAND3, TRAF1, MARVELD1, PIP5K1C, RARA, ATN1, SARM1, ZNF865, ZNF512B, MTSS2, DUSP8P5, SORBS3, ZNF319, PRRC2B, PHF2,
TTC17, TRO, SLC35E2B, ADGRL1, BMP1, DNMT3A, PLXNB1, HDAC7, PUM1, BICRA, HSPG2, SPEG, RNF150, DLG3, CUEDC1, BCL9, MRTFA, RFTN1, LTBP4, FAM222B, SUSD6, CNOT12, RP11-162P23.2, PGGHG, DGKD,
ARHGEF17, PGAP3, MBD6, FNBP1L, MAML1, B3GNT8, TNRC18, MTARC2, SLC45A1, INTS15, GLI2, BCL9L, PRR12, BGN, PRDM2, MGRN1, ZNF783, FHIP2B, SKI, SUFU, ZNF608, CTIF, FBXL7, AC112229.1, MSL1,
WBP1L, CACFD1, TNRC6A, SDC3, EHD2, CRAMP1, IGF1R, CMTM3, SPRY1, BRD3, PHF12, MEGF8, RANBP10, USP20, PDE4A, COL1A1, RERE, ADGRA2, PKDCC, ZNF764, CAMTA2, ANKRD13B, ARHGAP23, RNF44, OS9,
PLEKHG2, NID1, MBD1, SETD1B, COL16A1, ARID1A, PRSS35, GULP1, SIN3B, BCORL1, LRRC56, TNFRSF1A, OR13E1P, VGLL4, ABC7-42404400C24.1, MEIS3, SEMA6C, RP11-1277A3.2, ZHX2, BCL6, ZBTB22, LAMB2, FBXO46, FOXN3, TNS2,
MAP2K5, ZBTB4, PRDM11, KDM6B, CTDSP2, ARHGEF7, C17orf107, CASKIN2, ADAMTS10, N4BP1, SPATA31F1, TRIM62, MPHOSPH8, SLC12A9, SEPTIN5, KMT2D, DMWD, WDR6, PRPF40B, OSBPL7, UBE2H, PHKA2, MLXIP, HERPUD2, SIAH2,
ZNF862, DDR1, PLD3, CTF1, LTBP3, NSMF, TM9SF4, CRTC3, C15orf62, PTPRA, ADHFE1, WWC3, RAMP1, CEL, FBN2, FHDC1, MUM1, ARHGEF2, PHF8, SKOR1, MFAP4, MKNK2, NPR2, NADK, YTHDF1,
FBLN5, CCDC120, MAU2, CCDC102A, ZNF575, STK36, KMT2B, TMEM8B, COL3A1, TNS3, MAP6, TAF4, TECPR2, ZFTA, TMEM25, BRD1, PPAN-P2RY11, RPS6KA2, FSTL1, TBC1D2B, FILIP1L, NMNAT3, NEK9, HSD17B1P1, BAZ2A,
SIX5, SSH3, SSPOP, ATXN1L, MTERF2, ANKRD11, TBKBP1, DMPK, PILRA, WIZ, JDP2, RBPMS, RABGAP1, HSFX1, INPP5F, KIFC2, RP11-216L13.17, NAA60, PCDHB15, ACRBP, CICP16, IGFBP7, PXDN, MEF2D, TIA1,
NAPRT, FNBP1, PIK3C2B, FHL1, USP42, MFAP2, SLC6A9, AC009948.7, TSPOAP1, MAGEL2, SH3RF3, CDC42EP1, GPRASP1, SLC27A3, DCAF5, POGZ, MIDEAS, AMN, SIRT3, THRA, TRIM46, RP11-460E7.8, NISCH, SH3BP2, ZCCHC24,
POGLUT2, CITED2, ZNF302, TCF7L1, APBB3, ADM2, ADAMTS13, DKKL1, CUX1, THBS3, SGK2, PHLDB1, ZNF512, TMEM125, GTF2IRD1, SYNGAP1, RP11-213G2.3, PRICKLE4, ZCCHC18, RP11-182J1.14, ZFP36, CD81, SPPL3, PPP1R9B, TMEM175,
LATS2, TIAL1, ZNF579, ZCCHC3, ZNF182, SLC2A10, AHCYL1, GLIS1, ATP13A1, MYPOP, EIF4G3, LAMA5, ARGLU1, SLC2A9, BTRC, FAM50B, SGCE, PBX2, TBC1D10C, SOWAHB, RBMS2, GPX8, DUSP8, ZFP36L1, CLASP1

Transcription factor: ZNF362 (zinc finger protein 362)
